collagen type VII trimer
Rattus norvegicus, Gene Ontology annotations

A collagen homotrimer of alpha1(VII) chains; type VII collagen triple helices form antiparallel dimer, which in turn associate laterally to form anchoring fibrils that connect type IV collagen in the basal lamina to plaques in the underlying connective tissue. It binds laminin.

Identifier: GO:0005590
Parent terms: is a von-Willerbrand-factor-A-domain-rich collagen trimer; is a extracellular protein-containing complex; part of collagen anchoring fibril
Aspect: cellular component
Evidence codes: IEA electronic annotation

Genes annotated directly (1):
- Col7a1 (collagen type VII alpha 1 chain): part of, IEA
